adult first abdominal nerve
Drosophila melanogaster, Alliance of Genome Resources curated wild-type expression

Nerve that apparently emerges from the adult metathoracic neuromere but contains axons that originate/terminate in the first abdominal neuromere (Power, 1948; Court et al., 2020). The nerve exits laterally just dorsal to the exit of the metathoracic leg nerve and projects dorsolaterally (Power, 1948; Court et al., 2020).

Identifier: FBbt:00004105
Synonyms: Ab1Nv; abdominal segment 1 nerve; AbN1; accessory metathoracic nerve; MA; metathoracic accessory nerve
Parent terms: is a adult abdominal segment nerve

Genes expressed here (1):
- Lk (Leucokinin): (adult stage, in situ reporter) PMID:19941006; (adult stage, immunohistochemistry) PMID:19941006
